Organism: Mus musculus
Source: miEAA, miRTarBase mature

microRNAs (1):
- mmu-miR-340-5p

microRNA set: Tmem106b
